sternomastoid
Mus musculus, Alliance of Genome Resources curated wild-type expression

Identifier: EMAPA:25137
Parent terms: is a facial muscle; is a skeletal muscle
Aspect: anatomical structure

Genes expressed here (7):
- Actc1 (actin, alpha, cardiac muscle 1): (TS22, knock-in reporter) PMID:25605943
- Chrng (cholinergic receptor, nicotinic, gamma polypeptide): (TS23, RNA in situ) PMID:21267068
- Ctnna1 (catenin alpha 1): (TS28, immunohistochemistry) PMID:9638336
- Ctnnb1 (catenin beta 1): (TS28, immunohistochemistry) PMID:9638336
- Msc (musculin): (TS22, RNA in situ) PMID:32193486
- Pitx2 (paired-like homeodomain transcription factor 2): (TS28, knock-in reporter) PMID:17166778; (TS22, knock-in reporter) PMID:17166778
- Pygm (muscle glycogen phosphorylase): (TS23, RNA in situ) PMID:21267068
